Organism: Homo sapiens
Source: Harmonizome dataset HMDB Metabolites of Enzymes
Set type: metabolite
Association: protein-metabolite associations by manual literature curation
Measurement: association by literature curation

Genes (34):
APOA1 APOA4 APOA5 APOB APOC3 APOE CD36 CEL CES1 CETP CPT1A CPT1B CPT2 DGAT1 DGAT2 LIPA LIPC LIPE LIPF LIPG LPL MGLL MOGAT1 MOGAT2 MOGAT3
MTTP P4HB PLB1 PNLIP PNLIPRP1 PNLIPRP2 PNPLA3 PNPLA4 SLC27A1

Set: TG(18:3(9Z,12Z,15Z)/24:0/18:4(6Z,9Z,12Z,15Z))
Link: http://www.hmdb.ca/metabolites/HMDB55191
